Organism: Homo sapiens
Source: miEAA, NPInter mature

microRNAs (113):
hsa-miR-25-3p hsa-miR-4290 hsa-miR-203a-3p hsa-miR-323b-3p hsa-miR-182-3p hsa-miR-548f-3p hsa-miR-98-5p hsa-miR-181b-5p hsa-miR-186-3p hsa-miR-92a-1-5p hsa-miR-181a-3p hsa-miR-26b-3p hsa-miR-22-3p hsa-miR-195-3p hsa-miR-367-3p hsa-miR-2052 hsa-miR-30b-3p hsa-miR-4318 hsa-miR-3169 hsa-miR-3171 hsa-miR-487a-3p hsa-miR-2115-3p hsa-miR-218-2-3p hsa-miR-379-3p hsa-miR-205-3p
hsa-miR-1255a hsa-miR-532-3p hsa-miR-4311 hsa-miR-548e-3p hsa-miR-1265 hsa-miR-766-3p hsa-miR-103a-2-5p hsa-miR-587 hsa-miR-92b-3p hsa-miR-218-1-3p hsa-miR-548i hsa-miR-1243 hsa-miR-554 hsa-miR-30e-3p hsa-miR-26a-1-3p hsa-miR-16-1-3p hsa-miR-32-3p hsa-miR-107 hsa-miR-185-3p hsa-miR-4282 hsa-miR-548a-5p hsa-miR-29b-2-5p hsa-miR-548d-3p hsa-miR-3173-3p hsa-miR-607
hsa-miR-548j-5p hsa-miR-1253 hsa-miR-1224-3p hsa-miR-545-3p hsa-miR-153-3p hsa-miR-493-3p hsa-miR-4500 hsa-miR-626 hsa-miR-1226-3p hsa-miR-548w hsa-miR-380-3p hsa-miR-4262 hsa-miR-497-3p hsa-miR-4272 hsa-miR-877-3p hsa-miR-130a-3p hsa-miR-582-3p hsa-miR-1287-5p hsa-miR-448 hsa-miR-548m hsa-miR-30c-1-3p hsa-miR-30a-3p hsa-miR-656-3p hsa-miR-26a-2-3p hsa-miR-30d-3p
hsa-miR-23a-3p hsa-miR-145-3p hsa-miR-548h-5p hsa-miR-4291 hsa-miR-181d-5p hsa-miR-424-3p hsa-miR-548n hsa-miR-543 hsa-miR-411-3p hsa-miR-4301 hsa-miR-3182 hsa-miR-382-3p hsa-miR-3143 hsa-miR-548b-3p hsa-miR-15a-3p hsa-miR-15b-3p hsa-miR-3126-3p hsa-miR-4458 hsa-miR-589-3p hsa-miR-23b-3p hsa-miR-559 hsa-miR-374b-3p hsa-miR-513a-3p hsa-miR-1284 hsa-miR-4270
hsa-miR-3125 hsa-miR-659-3p hsa-miR-548t-5p hsa-miR-4306 hsa-miR-539-5p hsa-miR-431-3p hsa-miR-935 hsa-miR-568 hsa-miR-423-3p hsa-miR-575 hsa-miR-363-3p hsa-miR-181c-3p hsa-miR-548c-3p

microRNA set: IRS2
